Organism: Mus musculus
Source: Gene Ontology annotations
Aspect: molecular function
Evidence codes: IEA electronic annotation; ISO sequence orthology; ISS sequence or structural similarity

Genes annotated directly (1):
- Ctps1 (cytidine 5'-triphosphate synthase 1): enables, ISS; IEA; ISO

GO term: histone H1N76/N77 asparagine deamidase activity
Catalysis of the reaction: histone H1 L-asparagine [positions 76 and 77] + H2O = histone H1 L-aspartate [positions 76 and 77] + NH4+.
Identifier: GO:0160264
Parent terms: is a histone H1 asparagine deamidase activity
